GO term: hippocampus development
Species: Mus musculus
Database: Gene Ontology annotations
Description: The progression of the hippocampus over time from its initial formation until its mature state.
Identifier: GO:0021766
Synonyms: hippocampal formation development
Parent terms: is a animal gross anatomical part developmental process; part of pallium development; part of limbic system development
Child terms with annotated genes: ammon gyrus development (1); dentate gyrus development (32); hippocampal interneuron differentiation (2)
Aspect: biological process
Evidence codes: IDA direct assay; IEA electronic annotation; IEP expression pattern; IGI genetic interaction; IMP mutant phenotype; ISO sequence orthology

Genes annotated directly (68):
- Nf2 (neurofibromin 2): acts upstream of or within, IMP PMID:23863479
- Gabrb3 (GABRB3, gamma-aminobutyric acid type A receptor subunit beta 3): acts upstream of or within, IMP PMID:29086765
- Nfix (nuclear factor I/X): involved in, IMP PMID:18477394; IMP PMID:23042739; IMP PMID:23776487; IMP PMID:23964093
- Tsc1 (TSC complex subunit 1): acts upstream of or within, IMP PMID:17522300
- Elp6 (elongator acetyltransferase complex subunit 6): acts upstream of or within, IMP PMID:35698786
- Alk (anaplastic lymphoma kinase): acts upstream of or within, IMP PMID:17487225
- Uba6 (ubiquitin-like modifier activating enzyme 6): acts upstream of or within, IMP PMID:23499007
- Plxna3 (plexin A3): acts upstream of or within, IMP (results in development of dentate gyrus) PMID:11683995; IMP (results in development of hippocampus CA3) PMID:11683995
- Xrcc1 (X-ray repair complementing 1): acts upstream of or within, IMP (results in development of hippocampus) PMID:19633665
- Zic3 (zinc finger protein of the cerebellum 3): involved in, IGI with Zic1 PMID:17507568
- Mdk (midkine): involved in, IMP PMID:10096022
- Tuba1a (tubulin, alpha 1A): involved in, IMP PMID:17218254
- Lrp8 (low density lipoprotein receptor-related protein 8, apolipoprotein e receptor): acts upstream of or within, IGI with Pafah1b1 (results in development of hippocampus) PMID:17330141
- Crkl (Crk like proto-oncogene, adaptor protein): acts upstream of or within, IGI with Crk PMID:19074029 | involved in, IEA
- Mfsd2a (MFSD2 lysolipid transporter A, lysophospholipid): involved in, IDA PMID:24828044
- Lef1 (lymphoid enhancer binding factor 1): acts upstream of or within, IMP PMID:10631168
- Kcna1 (potassium voltage-gated channel, shaker-related subfamily, member 1): involved in, IMP PMID:17315199
- Hdac2 (histone deacetylase 2): acts upstream of or within, IGI with Hdac1 PMID:19380719
- Cdk5 (cyclin dependent kinase 5): acts upstream of or within, IMP PMID:11517264
- Kdm6b (KDM1 lysine (K)-specific demethylase 6B): involved in, ISO; IEA
- Nkx2-1 (NK2 homeobox 1): acts upstream of or within, IMP (results in development of hippocampus) PMID:11163262
- Kcnq2 (potassium voltage-gated channel, subfamily Q, member 2): acts upstream of or within, IMP PMID:15608631
- Gli3 (GLI-Kruppel family member GLI3): acts upstream of or within, IMP PMID:22235033
- Lmx1a (LIM homeobox transcription factor 1 alpha): acts upstream of or within, IMP (results in development of hippocampus) PMID:1638738
- Sema6b (sema domain, transmembrane domain (TM), and cytoplasmic domain, (semaphorin) 6B): involved in, IMP PMID:20484647
- Gsk3b (glycogen synthase kinase 3 beta): involved in, IEA; ISO
- Zic1 (zinc finger protein of the cerebellum 1): involved in, IGI with Zic3 PMID:17507568
- Lhx5 (LIM homeobox protein 5): acts upstream of or within, IMP (results in development of hippocampus) PMID:10325223
- Bbs2 (Bardet-Biedl syndrome 2): acts upstream of or within, IMP PMID:18032602
- Srf (serum response factor): acts upstream of or within, IMP PMID:15837932
- Nr4a3 (nuclear receptor subfamily 4, group A, member 3): acts upstream of or within, IMP (results in development of hippocampus pyramidal cell layer) PMID:15456880
- Drd1 (dopamine receptor D1): acts upstream of or within, IMP PMID:17360497
- Ywhae (tyrosine 3-monooxygenase/tryptophan 5-monooxygenase activation protein, epsilon polypeptide): acts upstream of or within, IMP (results in development of brain) PMID:12796778
- Uqcrq (ubiquinol-cytochrome c reductase, complex III subunit VII): involved in, IEP PMID:16901643
- Id4 (inhibitor of DNA binding 4): acts upstream of or within, IMP PMID:15469968
- Dcx (doublecortin): acts upstream of or within, IGI with Dclk2 (occurs in hippocampus CA1) PMID:19342486; IMP (occurs in hippocampus CA3) PMID:19342486
- Kif14 (kinesin family member 14): involved in, IMP PMID:23308235
- Abcc1 (ATP-binding cassette, sub-family C member 1): acts upstream of or within, IGI with Mme PMID:25991605
- Atg16l1 (autophagy related 16 like 1): acts upstream of or within, IMP (occurs in brain) PMID:29078390
- Bbs4 (Bardet-Biedl syndrome 4): acts upstream of or within, IMP PMID:18032602; IMP (occurs in brain) PMID:24695551
- Crk (Crk proto-oncogene, adaptor protein): acts upstream of or within, IGI with Crkl PMID:19074029 | involved in, IEA
- Usp9x (ubiquitin specific peptidase 9, X chromosome): acts upstream of or within, IMP PMID:23861879
- Kirrel3 (kirre like nephrin family adhesion molecule 3): involved in, IMP PMID:26575286
- Cdk5r2 (cyclin dependent kinase 5, regulatory subunit 2): acts upstream of or within, IGI with Cdk5r1 PMID:11517264
- Dab1 (disabled 1): acts upstream of or within, IMP PMID:18477607
- Zeb2 (zinc finger E-box binding homeobox 2): acts upstream of or within, IMP PMID:17644613
- Dlx1 (distal-less homeobox 1): acts upstream of or within, IGI with Dlx2 (results in development of hippocampus) PMID:11163262
- Fgf13 (fibroblast growth factor 13): involved in, IMP PMID:22726441
- Sct (secretin): involved in, IMP PMID:18534766
- Fbxw7as1 (F-box and WD-40 domain protein 7 antisense transcript 1): acts upstream of or within, IMP PMID:18780760
- Mme (membrane metallo endopeptidase): acts upstream of or within, IGI with Abcc1 PMID:25991605
- Pafah1b1 (platelet-activating factor acetylhydrolase, isoform 1b, subunit 1): acts upstream of or within, IMP PMID:10729324; IGI with Lrp8 (results in development of hippocampus) PMID:17330141
- Bcan (brevican): acts upstream of or within, IMP (results in development of hippocampus) PMID:12370289
- Cdk5r1 (cyclin dependent kinase 5, regulatory subunit 1): acts upstream of or within, IGI with Cdk5r2 PMID:11517264
- Hdac1 (histone deacetylase 1): acts upstream of or within, IGI with Hdac2 PMID:19380719
- Dlx2 (distal-less homeobox 2): acts upstream of or within, IGI with Dlx1 (results in development of hippocampus) PMID:11163262
- Fbxo41 (F-box protein 41): acts upstream of or within, IMP PMID:35372812
- Reln (reelin): involved in, IDA PMID:17229826; IEA
- Zbtb18 (zinc finger and BTB domain containing 18): acts upstream of or within, IMP PMID:19409883
- Ptprs (protein tyrosine phosphatase receptor type S): acts upstream of or within, IMP (results in development of hippocampus) PMID:15842738
- Tsku (tsukushi, small leucine rich proteoglycan): involved in, IMP PMID:31983064
- Dclk2 (doublecortin-like kinase 2): acts upstream of or within, IGI with Dcx (occurs in hippocampus CA1) PMID:19342486
- Trp73 (transformation related protein 73): acts upstream of or within, IMP PMID:10716451
- Wnt3a (WNT family member 3A): acts upstream of or within, IMP (results in development of hippocampus) PMID:10631167
- Bbs1 (Bardet-Biedl syndrome 1): acts upstream of or within, IMP PMID:18032602
- Mkks (McKusick-Kaufman syndrome): acts upstream of or within, IMP PMID:18032602
- Ogdh (oxoglutarate (alpha-ketoglutarate) dehydrogenase (lipoamide)): involved in, IEP PMID:16901643
- Epha5 (Eph receptor A5): involved in, IDA PMID:12124402

Genes annotated directly: involved in, IEA (15):
- Nefl (neurofilament, light polypeptide)
- Casp3 (caspase 3)
- Fez1 (fasciculation and elongation protein zeta 1)
- Slc32a1 (solute carrier family 32 (GABA vesicular transporter), member 1)
- Ppp1r9b (protein phosphatase 1, regulatory subunit 9B)
- Cfl1 (cofilin 1, non-muscle)
- Rara (retinoic acid receptor, alpha)
- Xrn2 (5'-3' exoribonuclease 2)
- Atp2b4 (ATPase, Ca++ transporting, plasma membrane 4)
- Ezh2 (enhancer of zeste 2 polycomb repressive complex 2 subunit)
- Grin3a (glutamate receptor ionotropic, NMDA3A)
- Eif2b5 (eukaryotic translation initiation factor 2B, subunit 5 epsilon)
- Srd5a2 (steroid 5 alpha-reductase 2)
- Ncoa1 (nuclear receptor coactivator 1)
- Htr5a (5-hydroxytryptamine (serotonin) receptor 5A)

Further genes annotated to more specific terms (25):
- Atat1 (alpha tubulin acetyltransferase 1)
- Bcas2 (BCAS2 pre-mRNA processing factor)
- Bloc1s6 (biogenesis of lysosomal organelles complex-1, subunit 6, pallidin)
- Btg2 (BTG anti-proliferation factor 2)
- Caps2 (calcyphosphine 2)
- Csf1r (colony stimulating factor 1 receptor)
- Emx2 (empty spiracles homeobox 2)
- Fezf2 (Fez family zinc finger 2)
- Fxr1 (FMR1 autosomal homolog 1)
- Fxr2 (FMR1 autosomal homolog 2)
- Kif3a (kinesin family member 3A)
- Large1 (LARGE xylosyl- and glucuronyltransferase 1)
- Lypd6 (LY6/PLAUR domain containing 6)
- Neurod1 (neurogenic differentiation 1)
- Neurod6 (neurogenic differentiation 6)
- Nr2e1 (nuclear receptor subfamily 2, group E, member 1)
- Pianp (PILR alpha associated neural protein)
- Pomgnt1 (protein O-linked mannose beta 1,2-N-acetylglucosaminyltransferase)
- Pomt2 (protein-O-mannosyltransferase 2)
- Prox1 (prospero homeobox 1)
- Pten (phosphatase and tensin homolog)
- Scn2a (sodium channel, voltage-gated, type II, alpha)
- Smo (smoothened, frizzled class receptor)
- Tmem108 (transmembrane protein 108)
- Vps13b (vacuolar protein sorting 13B)
